Organism: Homo sapiens
Source: Harmonizome dataset HMDB Metabolites of Enzymes
Set type: metabolite
Association: protein-metabolite associations by manual literature curation
Measurement: association by literature curation

Genes (34):
- APOA1 (apolipoprotein A1)
- APOA4 (apolipoprotein A4)
- APOA5 (apolipoprotein A5)
- APOB (apolipoprotein B)
- APOC3 (apolipoprotein C3)
- APOE (apolipoprotein E)
- CD36 (CD36 molecule (CD36 blood group))
- CEL (carboxyl ester lipase)
- CES1 (carboxylesterase 1)
- CETP (cholesteryl ester transfer protein)
- CPT1A (carnitine palmitoyltransferase 1A)
- CPT1B (carnitine palmitoyltransferase 1B)
- CPT2 (carnitine palmitoyltransferase 2)
- DGAT1 (diacylglycerol O-acyltransferase 1)
- DGAT2 (diacylglycerol O-acyltransferase 2)
- LIPA (lipase A, lysosomal acid type)
- LIPC (lipase C, hepatic type)
- LIPE (lipase E, hormone sensitive type)
- LIPF (lipase F, gastric type)
- LIPG (lipase G, endothelial type)
- LPL (lipoprotein lipase)
- MGLL (monoglyceride lipase)
- MOGAT1 (monoacylglycerol O-acyltransferase 1)
- MOGAT2 (monoacylglycerol O-acyltransferase 2)
- MOGAT3 (monoacylglycerol O-acyltransferase 3)
- MTTP (microsomal triglyceride transfer protein)
- P4HB (prolyl 4-hydroxylase subunit beta)
- PLB1 (phospholipase B1)
- PNLIP (pancreatic lipase)
- PNLIPRP1 (pancreatic lipase related protein 1)
- PNLIPRP2 (pancreatic lipase related protein 2 (gene/pseudogene))
- PNPLA3 (patatin like domain 3, 1-acylglycerol-3-phosphate O-acyltransferase)
- PNPLA4 (patatin like domain 4, phospholipase and triacylglycerol lipase)
- SLC27A1 (solute carrier family 27 member 1)

Gene set: TG(22:1(13Z)/20:3(5Z,8Z,11Z)/20:4(5Z,8Z,11Z,14Z))
Link: http://www.hmdb.ca/metabolites/HMDB51618
